Organism: Homo sapiens
Source: miEAA, miRTarBase mature

microRNAs (11):
- hsa-miR-1250-3p
- hsa-miR-5696
- hsa-miR-153-5p
- hsa-miR-224-5p
- hsa-miR-664b-3p
- hsa-miR-4755-5p
- hsa-miR-205-5p
- hsa-miR-3124-3p
- hsa-miR-5006-3p
- hsa-miR-579-3p
- hsa-miR-4446-5p

microRNA set: SLC41A1
